# negative regulation of Toll signaling pathway

Organism: Drosophila melanogaster
Source: Gene Ontology annotations
Aspect: biological process
Evidence codes: IDA direct assay; IEA electronic annotation; IGI genetic interaction; IMP mutant phenotype

Any process that stops, prevents, or reduces the frequency, rate or extent of the Tl signaling pathway.

Genes annotated directly (19):
- Drice (Death related ICE-like caspase): involved in, IMP PMID:36002459; IEA
- Pli (Pellino): involved in, IMP (part of negative regulation of innate immune response) PMID:24632597
- mir-958 (mir-958 stem loop): involved in, IMP PMID:27974298
- gro (groucho): involved in, IGI with Tl PMID:28621429
- Ulp1 (Ulp1): involved in, IMP PMID:24077307
- Dcp-1 (Death caspase-1): involved in, IMP PMID:36002459; IEA
- mir-959 (mir-959 stem loop): involved in, IMP PMID:33477373
- puf (puffyeye): involved in, IMP PMID:25027767
- asRNA:CR11538 (antisense RNA:CR11538): involved in, IMP PMID:34576280
- senju (senju): involved in, IMP PMID:25901322
- mir-961 (mir-961 stem loop): involved in, IMP PMID:33477373
- mir-960 (mir-960 stem loop): involved in, IMP PMID:33477373
- cact (cactus): involved in, IGI with Dif PMID:10843389; IMP PMID:12431377; IMP PMID:1794309; IDA PMID:24086459; 4 more
- mir-210 (mir-210 stem loop): involved in, IMP PMID:38742642
- lwr (lesswright): involved in, IGI with Dif, dl PMID:15882582; IMP PMID:16248995; IMP PMID:21203476
- mir-317 (mir-317 stem loop): involved in, IMP PMID:30708026
- mir-8 (mir-8 stem loop): involved in, IMP PMID:24694685
- mir-962 (mir-962 stem loop): involved in, IMP PMID:33477373
- krz (kurtz): involved in, IMP PMID:20802461; IMP PMID:24077307

Identifier: GO:0045751
Synonyms: down regulation of Toll signaling pathway; down-regulation of Toll signaling pathway; downregulation of Toll signaling pathway; negative regulation of Tl signaling pathway; negative regulation of Tl signalling pathway
Parent terms: is a regulation of Toll signaling pathway; is a negative regulation of signal transduction
Regulates: negatively regulates Toll signaling pathway
